# ZNF43 (zinc finger protein 43)

Organism: Homo sapiens
Source: ChEA3 tissue library, other lower GI
Content: genes co-expressed with the factor in samples of this tissue

Co-expressed genes (300):
PUS7L, ZNF678, ZNF254, ALG10B, PIAS2, ZNF280D, PHIP, PTBP2, ZNF736, ZNF638, SCAF11, ATRX, G2E3, GPR137C, ZNF441, PPIP5K2, HACE1, CEP85L, MAP3K1, ICE2, XRCC2, RFX3, ZNF680, RIF1, ZFYVE16,
ASB4, BRWD1, N4BP2L2, PTPN4, CHML, ZNF493, ZNF737, MRE11, TAS2R64P, ZBTB37, MATR3, PCM1, DZIP3, CTDSPL2, RBM26, MMS22L, ZNF780B, TAS2R31, FZD3, ZNF37A, GGNBP1, SESN3, TRDMT1, ZNF480, ZMYM2,
ZNF93, ZNF37BP, HECTD2, LECT2, CAPS2, TUT4, ZNF594, DGKH, NKTR, RBM12B, USP37, ZNF197, ZNF84, ZNF107, ZNF484, ZNF709, SMC6, TRIM33, GEN1, NSD3, ATF7IP, MIB1, PRDM5, ATAD2B, ZPBP2,
TAS2R15P, SP4, MPHOSPH9, EIF4E, CEP97, TAS2R19, CCDC66, OR11A1, ZNF17, PHF20L1, ZNF300, FANCM, AC000367.1, EFCAB13, FAM111B, TAS2R14, MTAP, TOGARAM1, SUV39H2, ZNF721, CCDC14, EFCAB7, UGGT2, AC073052.1, ORC2,
BNIP3P40, CASD1, KRABD5, SMAD5, ATM, ZNF354C, TPRXL, ZNF510, ZDHHC15, HTRA4, TCF4, ZGRF1, CH17-64J14.4, TEX35, MRPL42, PCNX4, ZNF519, DCP2, KCNV1, DYNAP, DNAJB14, CEP78, AEBP2, ZNF660, CARF,
ZNF451, AP000866.1, ANGEL2, ZNF780A, ZNF644, CPSF6, TYW5, XPO1, RO60, MON2, TIA1, WRN, BCLAF1, ZNF148, PGBD2, ZNF207, ZNF141, TECRL, RICTOR, CEP43, UBE3A, PTAR1, RNF138, RUFY2, ZNF81,
ADAM28, AL596220.1, CDH12P2, SMARCAD1, MTBP, TMEM106B, ZNF257, PTEN, MIS18BP1, SENP6, NPAT, RC3H1, ZSCAN30, PABPC4L, KANSL1L, CFAP69, ZNF180, PFN1P2, RP11-536C10.3, ZNF626, ZBTB44, PHF6, PHC3, USP33, ZNF268,
ZNF85, CBR4, HLTF, ZNF117, CEP83, TRIM13, ZNF260, ZNF708, DNA2, MCM9, PDE6C, CHD1, CREB1, TPH2, RP11-749H20.3, CNOT7, TAS2R20, TET2, KCNIP4, CENPI, BNIP3P26, ATF2, OXR1, ZYG11B, MTF2,
ZDHHC21, ACVR2B, TEX9, KLHL7, TOP2B, RP11-780M14.1, ZBTB41, ZNF568, NHLRC2, B3GAT1, GTPBP10, CLHC1, ZNF286A, ZNF559, SP3, RP11-453N18.1, CCDC88A, LRP6, AQR, PDS5B, TRA2B, DNAH14, HAUS3, NPAP1, CACNB4,
IFNW1, E2F5, ZNF782, ZNF195, TBL1XR1, CLOCK, ZNF121, APPL1, TASOR, SCAI, HAUS6, DDHD1, MARCHF7, C1GALT1P1, ATR, GPBP1, ZMYM1, UBA6, RFTN2, REST, DHX36, ZBED5, NAA25, HIBCH, ZNF248,
AC007000.10, PIK3C3, SNX13, ADAM22, TRPS1, KRR1, BRCA2, ZNF292, STXBP4, ZNF33B, SPATA6, U2SURP, DELEC1, RP11-568G11.4, SLC39A10, TRIM23, SLFN12, ODF2L, THOC1, RP11-420K14.6, PIBF1, SHPRH, RANBP2, ZNF33A, ZNF184,
MTX3, XPO4, ZNF675, DIS3, AGO3, TAS2R30, ZNF420, POLE2, ZNF624, SRD5A1, TRAPPC3L, ZDHHC17, RBAK, PPM1L, APLF, KIF20B, FAM185BP, KLHL28, NUDT13, CUL5, ZBED8, ANKRD26, WFDC11, RASA2, ZNF627
